Organism: Rattus norvegicus
Source: Gene Ontology annotations
Aspect: molecular function
Evidence codes: IBA biological aspect of ancestor; IEA electronic annotation; IPI physical interaction; ISO sequence orthology; ISS sequence or structural similarity

Genes annotated directly (6):
- Ptn (pleiotrophin): enables, IPI with Vegfa PMID:17881084
- Dear (dual endothelin 1, angiotensin II receptor): enables, ISS
- Kdr (kinase insert domain receptor): enables, ISO
- Pdgfra: enables, ISO
- Nrp1 (neuropilin 1): enables, IBA; IEA; ISO
- Pdgfrb: enables, ISO

GO term: vascular endothelial growth factor binding
Binding to a vascular endothelial growth factor.
Identifier: GO:0038085
Synonyms: VEGF binding
Parent terms: is a growth factor binding
